carcinosarcoma
Homo sapiens, Harmonizome dataset GeneRIF Biological Term Annotations

A mixed cell type cancer that has_material_basis_in carcinomatous (epithelial tissue) and sarcomatous (connective tissue) components. (Human Disease Ontology, DOID_4236)

Set type: biological term
Association: gene-biological term associations from literature-supported statements describing functions of genes
Measurement: association by literature curation

Genes (18):
BCL2, PTGS2, TACSTD2, CLDN4, CLDN3, TUBB3, HRAS, WT1, CDK4, PPP2R1A, MET, EGFR, TOP1, MKI67, PTCH1, MDM2, BIRC5, TP53
